# BL2196 (USP4)

Organism: Homo sapiens
Source: Harmonizome dataset NURSA Protein Complexes
Set type: protein complex
Association: protein-protein complex associations by identification of protein in complex recovered using IP-MS
Measurement: protein complex by immuno-precipitation followed by mass spectrometry

Genes (136):
ACTC1, AIP, ALDH18A1, API5, B3GLCT, BAG2, CEP170, CLASP1, CLTC, CNOT1, CNOT3, DDB1, DDX17, DDX21, DDX3X, DDX46, DDX5, DNTTIP1, DSP, EBNA1BP2, EEF1A1, EEF1A2, ELAVL1, EXOSC4, GATAD2B,
GCN1, GTF2I, HCFC1, HDAC2, HLTF, HNRNPA1, HNRNPA2B1, HNRNPD, HNRNPK, HNRNPM, HNRNPU, HRNR, HSP90AA1, HSP90AB1, HSPA1B, HSPA5, HSPA6, HSPA8, HSPA9, HSPD1, ILF2, INTS6, JMJD1C, KIF21B, KIF23,
KPNB1, LMNA, MAP4, MATR3, MSH2, MSH6, MTREX, MYBBP1A, NEFM, NELFA, NOLC1, NONO, NUMA1, PARP1, PBRM1, PCBP1, PCBP2, PFKP, PHF8, PLOD3, POLDIP3, PPP1CB, PPP1R10, PRDX1, PRPF19,
PTBP1, PUF60, RACGAP1, RBBP4, RBM39, RBMXL1, RFC1, RFC2, RFC3, RFC4, RFC5, RIF1, RPL10A, RPL11, RPL13, RPL14, RPL18, RPL19, RPL23A, RPL29, RPL7, RPL7A, RPL8, RPLP0, RPS3,
RPS4Y1, RPS8, RUVBL1, RUVBL2, SAR1B, SART3, SCAF4, SCAF8, SEPTIN2, SF3A1, SFPQ, SMARCA4, SMARCC2, TANC1, TARDBP, TCOF1, TMPO, TOP1, TOP2A, TOP2B, TRIM28, TUBA1B, TUBA3E, TUBB, TUBB4B,
TUBB6, U2AF1, UBTF, USP11, USP15, USP4, VIM, WDR5, XPO1, XRCC6, ZBTB43
